# GOMF_SERINE_TYPE_ENDOPEPTIDASE_INHIBITOR_ACTIVITY

Organism: Homo sapiens
Source: MSigDB 2026.2.Hs, GO molecular function

serine-type endopeptidase inhibitor activity

Members (88):
A2M, AGT, AMBP, ANXA2, APLP2, APP, COL28A1, COL6A3, COL7A1, CRIM1, EPPIN, FURIN, HMSD, HRG, ITIH1, ITIH2, ITIH3, ITIH4, ITIH5, ITIH6, MANSC4, PAPLN, PCSK1N, PI3, SERPINA1,
SERPINA10, SERPINA11, SERPINA12, SERPINA2, SERPINA3, SERPINA4, SERPINA5, SERPINA6, SERPINA7, SERPINA9, SERPINB1, SERPINB10, SERPINB11, SERPINB12, SERPINB13, SERPINB2, SERPINB3, SERPINB4, SERPINB5, SERPINB6, SERPINB7, SERPINB8, SERPINB9, SERPINC1, SERPIND1,
SERPINE1, SERPINE2, SERPINE3, SERPINF1, SERPINF2, SERPING1, SERPINH1, SERPINI1, SERPINI2, SLPI, SPINK1, SPINK14, SPINK2, SPINK4, SPINK5, SPINK6, SPINK7, SPINK9, SPINT1, SPINT2, SPINT3, SPINT4, SPOCK1, TFPI, TFPI2,
WFDC10A, WFDC10B, WFDC11, WFDC12, WFDC13, WFDC2, WFDC3, WFDC5, WFDC6, WFDC8, WFDC9, WFIKKN1, WFIKKN2

Exact source: GO:0004867
